1-alkylglycerophosphocholine O-acetyltransferase activity
Gallus gallus, Gene Ontology annotations

Catalysis of the reaction: 1-alkyl-sn-glycero-3-phosphocholine + acetyl-CoA = 1-alkyl-2-acetyl-sn-glycero-3-phosphocholine + CoA.

Identifier: GO:0047192
Parent terms: is a O-acetyltransferase activity
Aspect: molecular function
Evidence codes: IEA electronic annotation

Genes annotated directly (1):
- LPCAT1 (lysophosphatidylcholine acyltransferase 1): enables, IEA
